# combined oxidative phosphorylation deficiency 19

Organism: Xenopus tropicalis
Source: Alliance of Genome Resources disease annotations
Evidence codes: IEA electronic annotation

A combined oxidative phosphorylation deficiency that has material basis in homozygous or compound heterozygous mutation in the LYRM4 gene on chromosome 6p25.1.

Associated genes (1):
- lyrm4 (LYR motif containing 4): implicated via orthology, IEA based on LYRM4 (Hsa)

Identifier: DOID:0111476
Synonyms: COXPD19; LYRM4-related condition; severe neonatal lactic acidosis due to NFS1-ISD11 complex deficiency
Parent terms: is a autosomal recessive disease; is a combined oxidative phosphorylation deficiency
